microRNA set: GO0030432 peristalsis
Species: Mus musculus
Database: miEAA, miRWalk GO mature

microRNAs (4):
- mmu-miR-324-3p
- mmu-miR-301b-3p
- mmu-miR-24-3p
- mmu-miR-19b-3p
